Euthyroid dysprealbuminemic hyperthyroxinemia
Homo sapiens, Orphanet rare diseases and associated genes

A rare genetic endocrine disease characterized by increased affinity of a mutated transthyretin for T4. Total and free T4 may be normal or elevated, but affected individuals are clinically euthyroid.

Identifier: ORPHA:597939
Parent terms: is a Syndrome of reduced sensitivity to thyroid hormone

Associated genes (1):
- TTR (transthyretin): disease-causing germline mutation(s), PMID:1979335
